Phenotype: impaired long-term object recognition memory
Species: Mus musculus
Database: Mouse Genome Informatics, Mammalian Phenotype annotations of single-gene genotypes
Description: impairment of the long-term memory for objects that is consolidated over hours and days after training
Identifier: MP:0014367
Synonyms: decreased long-term recognition memory; long-term recognition memory deficit
Parent terms: is a abnormal long-term object recognition memory

Genes whose perturbation gives this phenotype (26):
- Jade2 (jade family PHD finger 2): Jade2<em1Cya>/Jade2<em1Cya> PMID:36008159
- Dipk1c (divergent protein kinase domain 1C): Dipk1c<em1Yxy>/Dipk1c<em1Yxy> PMID:35858575
- Kansl1 (KAT8 regulatory NSL complex subunit 1): Kansl1<em1.1Cya>/Kansl1<+> PMID:35177641; Kansl1<tm1b(EUCOMM)Hmgu>/Kansl1<+> PMID:28704368
- Foxo6 (forkhead box O6): Foxo6<tm1Abru>/Foxo6<tm1Abru> PMID:23222102
- Adnp (activity-dependent neuroprotective protein): Adnp<em1Goz>/Adnp<+> PMID:34865853
- Kif4 (kinesin family member 4): Kif4<em1Noh>/Y PMID:36482480
- Sorbs2 (sorbin and SH3 domain containing 2): Sorbs2<tm1.2Gfng>/Sorbs2<tm1.2Gfng> PMID:26888934
- Auts2 (autism susceptibility candidate 2): Auts2<tm1Mhos>/Auts2<+> PMID:26717414
- Camk2a (calcium/calmodulin-dependent protein kinase II alpha): Camk2a<tm1Mllr>/Camk2a<tm1Mllr> PMID:12408852
- Asns (asparagine synthetase): Asns<tm1a(EUCOMM)Wtsi>/Asns<tm1a(EUCOMM)Wtsi> PMID:24139043; Asns<tm1a(EUCOMM)Wtsi>/Asns<+> PMID:24139043
- Braf (B-Raf proto-oncogene, serine/threonine kinase): Braf<tm2.1Eyc>/Braf<tm2.1Eyc> PMID:21203559
- Il6 (interleukin 6): Il6<tm1Kopf>/Il6<tm1Kopf> PMID:19378383
- Slc6a8 (solute carrier family 6 (neurotransmitter transporter, creatine), member 8): Slc6a8<tm1.2Lbar>/Y PMID:27466184
- Itm2b (integral membrane protein 2B): Itm2b<tm3.1Ldad>/Itm2b<tm3.1Ldad> PMID:21048150; Itm2b<tm1.1Ldad>/Itm2b<tm1.1Ldad> PMID:21048150
- Ccdc88a (coiled coil domain containing 88A): Ccdc88a<tm2.1Mat>/Ccdc88a<tm2.1Mat> PMID:25378165
- Ywhaz (tyrosine 3-monooxygenase/tryptophan 5-monooxygenase activation protein, zeta polypeptide): Ywhaz<Gt(OST432062)Lex>/Ywhaz<Gt(OST432062)Lex> PMID:22124272
- Pcdh9 (protocadherin 9): Pcdh9<tm1Mjhk>/Pcdh9<tm1Mjhk> PMID:25802080
- Dcaf11 (DDB1 and CUL4 associated factor 11): Dcaf11<tm1d(KOMP)Wtsi>/Dcaf11<tm1d(KOMP)Wtsi> PMID:38301772
- Tafa2 (TAFA chemokine like family member 2): Tafa2<tm1Zgwg>/Tafa2<tm1Zgwg> PMID:30137205
- Zbtb20 (zinc finger and BTB domain containing 20): Zbtb20<Tg(PDGFB-APPSwInd)20Lms>/0 PMID:34156424
- Arc (activity regulated cytoskeletal-associated protein): Arc<tm1.1Kuhl>/Arc<tm1.1Kuhl> PMID:17088210
- Crebbp (CREB binding protein): Crebbp<Gt(U-San)112Imeg>/Crebbp<+> PMID:9949198; Crebbp<tm2Pkb>/Crebbp<tm2Pkb> PMID:26730956
- Mecp2 (methyl CpG binding protein 2): Mecp2<tm1.1Jtc>/Y PMID:24283265; Mecp2<tm1.1Jtc>/Mecp2<+> PMID:24283265
- Kif17 (kinesin family member 17): Kif17<tm1Noh>/Kif17<tm1Noh> PMID:21521616
- Kl (klotho): Kl<kl>/Kl<kl> PMID:12475907
- Npy2r (neuropeptide Y receptor Y2): Npy2r<tm1.1Hhz>/Npy2r<tm1.1Hhz> PMID:14997009
